# glomerular endothelium development

Organism: Canis lupus familiaris
Source: Gene Ontology annotations
Aspect: biological process
Evidence codes: IEA electronic annotation

The process whose specific outcome is the progression of the glomerular endothelium over time, from its formation to the mature structure. The glomerular endothelium is an epithelial tissue that covers the internal surfaces of the glomerulus.

Genes annotated directly: involved in, IEA (4):
PECAM1, EDN1, CD34, EDNRA

Identifier: GO:0072011
Parent terms: is a endothelium development; is a glomerular epithelium development; part of glomerulus vasculature development
